# PD231582

Organism: Homo sapiens
Source: Probes & Drugs

Targets (15):
- KMT2A (lysine methyltransferase 2A): biochemical pActivity 4.55
- F2 (coagulation factor II, thrombin): biochemical pActivity 4.5
- M1AAP: biochemical pActivity 4.15
- ERVW-1 (endogenous retrovirus group W member 1, envelope): biochemical pActivity 4.55
- ALDH1A1 (aldehyde dehydrogenase 1 family member A1): biochemical pActivity 4.6
- MAPT (microtubule associated protein tau): biochemical pActivity 5.12
- IAP: biochemical pActivity 4.64
- PF3D7_1443900: biochemical pActivity 5.38
- ALPG (alkaline phosphatase, germ cell): biochemical pActivity 4.55
- MEN1 (menin 1): biochemical pActivity 4.55
- PSMD14 (proteasome 26S subunit, non-ATPase 14): biochemical pActivity 4.4
- NPSR1 (neuropeptide S receptor 1): biochemical pActivity 5.2
- ALPL (alkaline phosphatase, biomineralization associated): biochemical pActivity 4.53
- HSP90AA1 (heat shock protein 90 alpha family class A member 1): biochemical pActivity 5.54
- MMP2 (matrix metallopeptidase 2): biochemical pActivity 4.09
